# negative regulation of D-glucose import

Organism: Homo sapiens
Source: Harmonizome dataset GO Biological Process Annotations 2025
Set type: biological process
Association: gene-biological process associations from curated gene annotations
Measurement: association by literature curation

Genes (8):
GRB10, PID1, PEA15, LEP, SELENOS, APPL2, ENPP1, GSK3A

Link: http://amigo.geneontology.org/amigo/term/GO:0046325
